GO Biological Process Annotations 2015
Organism: Homo sapiens
Source: Harmonizome

regulation of phosphate transmembrane transport: SLC34A1
  Any process that modulates the frequency, rate or extent of phosphate transmembrane transport. (Gene Ontology, GO_2000185)
positive regulation of beta-amyloid formation: CLU, GSAP, LRRTM3, PICALM
  Any process that activates or increases the frequency, rate or extent of beta-amyloid formation. (Gene Ontology, GO_1902004)
positive regulation of interleukin-10 biosynthetic process: BCL3, IRF4
  Any process that activates or increases the frequency, rate or extent of the chemical reactions and pathways resulting in the formation of interleukin-10. (Gene Ontology, GO_0045082)
negative regulation of methylation-dependent chromatin silencing: AICDA, APOBEC1, TET1
  Any process that decreases the rate, frequency, or extent of the repression of transcription by methylation of DNA, leading to the formation of heterochromatin. (Gene Ontology, GO_0090310)
positive regulation of interleukin-1 biosynthetic process: AZU1, CCL20
  Any process that activates or increases the frequency, rate or extent of the chemical reactions and pathways resulting in the formation of interleukin-1. (Gene Ontology, GO_0045362)
negative regulation of rig-i signaling pathway: C1QBP, DHX58, NLRX1
  Any process that stops, prevents, or reduces the frequency, rate or extent of the series of molecular signals generated as a consequence of the cytoplasmic pattern recognition receptor (PRR) RIG-1 (also known as DDX58) binding to viral RNA. (Gene Ontology, GO_0039536)
organic heteropentacyclic compound metabolic process: CYP2W1
  The chemical reactions and pathways involving organic heteropentacyclic compound. (Gene Ontology, GO_1901376)
regulation of neuromuscular synaptic transmission: RAPSN
  Any process that modulates the frequency, rate or extent of neuromuscular synaptic transmission. (Gene Ontology, GO_1900073)
bud outgrowth involved in lung branching: FGF10, SHH, TMTC3, TNC
  The process in which a region of the lung epithelium initiates an outgrowth. (Gene Ontology, GO_0060447)
cell-cell signaling involved in metanephros development: GATA3, LGR4
  Any process that mediates the transfer of information from one cell to another and contributes to the progression of the metanephros over time, from its formation to the mature organ. (Gene Ontology, GO_0072204)
positive regulation of mitochondrial membrane potential: BAD, STOML2
  Any process that activates or increases the frequency, rate or extent of establishment or extent of a mitochondrial membrane potential, the electric potential existing across any mitochondrial membrane arising from charges in the membrane itself and from the charges present in the media on either side of the membrane. (Gene Ontology, GO_0010918)
arsenate ion transmembrane transport: SLC34A1
  The directed movement of arsenate ion across a membrane. (Gene Ontology, GO_1901684)
positive regulation of fractalkine biosynthetic process: AZU1
  Any process that activates or increases the frequency, rate or extent of the chemical reactions and pathways resulting in the formation of fractalkine, a chemokine involved in the control of the key regulatory mechanisms of cell trafficking at sites of inflammation. (Gene Ontology, GO_0050754)
regulation of phosphatidylinositol biosynthetic process: HTR2A, HTR2B, HTR2C, PDGFA, PDGFB, ZP3
  Any process that modulates the frequency, rate or extent of the chemical reactions and pathways resulting in the formation of phosphatidylinositol. (Gene Ontology, GO_0010511)
negative regulation of histone deacetylase activity: KDM5A
  Any process that stops, prevents or reduces the frequency, rate or extent of histone deacetylase activity. (Gene Ontology, GO_1901726)
positive regulation of chromatin silencing: MIER1, SIN3A, SIRT1
  Any process that activates or increases the frequency, rate or extent of chromatin silencing. (Gene Ontology, GO_0031937)
positive regulation of fat cell proliferation: FGF10, FGF16, PID1
  Any process that activates or increases the rate or extent of fat cell proliferation. (Gene Ontology, GO_0070346)
multicellular organismal protein metabolic process: ACACA, ACE, ACE2, ENPEP, P2RX7
  The chemical reactions and pathways involving a specific protein, rather than of proteins in general, in multicellular organisms occurring at the tissue, organ, or organismal level. (Gene Ontology, GO_0044268)
positive regulation of mirna metabolic process: DICER1, HRAS, NFKB1, PNPT1, RELA
  Any process that activates or increases the frequency, rate or extent of miRNA metabolic process. (Gene Ontology, GO_2000630)
regulation of c-c chemokine binding: CCL23
  Any process that modulates the frequency, rate or extent of C-C chemokine binding. (Gene Ontology, GO_2001263)
negative regulation of hair follicle development: CDH3, NGFR, SMO
  Any process that stops, prevents, or reduces the frequency, rate or extent of hair follicle development. (Gene Ontology, GO_0051799)
double-strand break repair via break-induced replication: CDC45, CDC7
  The error-free repair of a double-strand break in DNA in which the centromere-proximal end of a broken chromosome searches for a homologous region in an intact chromosome. DNA synthesis initiates from the 3' end of the invading DNA strand, using the intact chromosome as the template, and progresses to the end of the chromosome. (Gene Ontology, GO_0000727)
regulation of rubidium ion transport: CAB39, CD63, OXSR1, STK39, WNK3
  Any process that modulates the frequency, rate or extent of rubidium ion transport. (Gene Ontology, GO_2000680)
positive regulation of dna ligation: APLF, PARP3, RAD51
  Any process that activates or increases the frequency, rate or extent of DNA ligation, the re-formation of a broken phosphodiester bond in the DNA backbone, carried out by DNA ligase. (Gene Ontology, GO_0051106)
mitochondrial rna surveillance: SUPV3L1
  The set of processes involved in identifying and degrading defective or aberrant RNAs that takes place in the mitochondrion. (Gene Ontology, GO_2000827)
cellular response to iron(iii) ion: CCNB1
  Any process that results in a change in state or activity of a cell (in terms of movement, secretion, enzyme production, gene expression, etc.) as a result of an iron(III) ion stimulus. (Gene Ontology, GO_0071283)
regulation of convergent extension involved in axis elongation: NKD1
  Any process that modulates the frequency, rate or extent of convergent extension involved in axis elongation. (Gene Ontology, GO_1901232)
negative regulation of ubiquitin-specific protease activity: PARK7
  Any process that stops, prevents, or reduces the frequency, rate or extent of ubiquitin-specific protease (deubiquitinase) activity. (Gene Ontology, GO_2000157)
bombesin receptor signaling pathway: BRS3, GRPR, NMBR
  The series of molecular signals generated as a consequence of a bombesin receptor binding to one of its physiological ligands. (Gene Ontology, GO_0031989)
vacuole fusion, non-autophagic: VPS41
  The fusion of two vacuole membranes to form a single vacuole. (Gene Ontology, GO_0042144)
